regulation of triglyceride biosynthetic process
Homo sapiens, Harmonizome dataset GO Biological Process Annotations 2023

Any process that modulates the rate, frequency, or extent of triglyceride biosynthesis. Triglyceride biosynthesis is the collection of chemical reactions and pathways resulting in the formation of triglyceride, any triester of glycerol. (Gene Ontology, GO_0010866)

Link: http://amigo.geneontology.org/amigo/term/GO_0010866
Set type: biological process
Association: gene-biological process associations from curated gene annotations
Measurement: association by literature curation

Genes (17):
NR1H3, C3, KAT5, PLIN5, SIK1, LDLR, FITM2, NR1H2, CTDNEP1, SIRT1, GPLD1, CNEP1R1, FBXW7, SCARB1, SLC27A1, MFSD2A, SREBF1
